# negative regulation of ras protein signal transduction

Organism: Homo sapiens
Source: Harmonizome dataset GO Biological Process Annotations
Set type: biological process
Association: gene-biological process associations from curated gene annotations
Measurement: association by literature curation

Any process that stops, prevents, or reduces the frequency, rate or extent of Ras protein signal transduction. (Gene Ontology, GO_0046580)

Genes (41):
- ITGB1 (integrin subunit beta 1)
- MAPKAP1 (MAPK associated protein 1)
- SPRY2 (sprouty RTK signaling antagonist 2)
- FBP1 (fructose-bisphosphatase 1)
- TNFAIP1 (TNF alpha induced protein 1)
- DAB2IP (DAB2 interacting protein)
- RASAL1 (RAS protein activator like 1)
- DLC1 (DLC1 Rho GTPase activating protein)
- RASA2 (RAS p21 protein activator 2)
- RASAL2 (RAS protein activator like 2)
- TIMP2 (TIMP metallopeptidase inhibitor 2)
- RAPGEF1 (Rap guanine nucleotide exchange factor 1)
- ARHGAP35 (Rho GTPase activating protein 35)
- ITGA3 (integrin subunit alpha 3)
- PPP2CB (protein phosphatase 2 catalytic subunit beta)
- KANK1 (KN motif and ankyrin repeat domains 1)
- SYNGAP1 (synaptic Ras GTPase activating protein 1)
- ARAP3 (ArfGAP with RhoGAP domain, ankyrin repeat and PH domain 3)
- FLCN (folliculin)
- STAMBP (STAM binding protein)
- ABL2 (ABL proto-oncogene 2, non-receptor tyrosine kinase)
- RASA4 (RAS p21 protein activator 4)
- ARHGAP24 (Rho GTPase activating protein 24)
- NUP62 (nucleoporin 62)
- MYOC (myocilin)
- ADRA1A (adrenoceptor alpha 1A)
- TRIM67 (tripartite motif containing 67)
- RASA3 (RAS p21 protein activator 3)
- NF1 (neurofibromin 1)
- BCL6 (BCL6 transcription repressor)
- RASAL3 (RAS protein activator like 3)
- MFN2 (mitofusin 2)
- SPRY1 (sprouty RTK signaling antagonist 1)
- RASA1 (RAS p21 protein activator 1)
- CUL3 (cullin 3)
- STMN3 (stathmin 3)
- TNK1 (tyrosine kinase non receptor 1)
- RABGEF1 (RAB guanine nucleotide exchange factor 1)
- DGKZ (diacylglycerol kinase zeta)
- SCAI (suppressor of cancer cell invasion)
- KCTD13 (potassium channel tetramerization domain containing 13)

Link: http://amigo.geneontology.org/amigo/term/GO:0046580
